# PRIMARY OVARIAN INSUFFICIENCY

Organism: Homo sapiens
Source: Enrichr library Jensen DISEASES Curated 2025
Set type: genes associated with a disease
Resource: http://diseases.jensenlab.org/

Genes (25):
GDF9, MEIOB, HFM1, STAG3, NR5A1, HSF2BP, MCM8, TP63, SYCP2L, FMR1, DIAPH2, XRCC2, BMP15, FOXL2, BNC1, ERCC6, AARS2, SYCE1, FIGLA, NOBOX, C14orf39, MSH5, FANCM, POF1B, MSH4
